GO term: positive regulation of natural killer cell mediated cytotoxicity
Species: Homo sapiens
Database: Gene Ontology annotations
Description: Any process that activates or increases the frequency, rate or extent of natural killer cell mediated cytotoxicity.
Identifier: GO:0045954
Synonyms: positive regulation of natural killer cell mediated cell death; positive regulation of natural killer cell mediated cell killing; positive regulation of NK cell mediated cell death; positive regulation of NK cell mediated cell killing; positive regulation of NK cell mediated cytotoxicity; up regulation of natural killer cell mediated cytotoxicity
Parent terms: is a positive regulation of leukocyte mediated cytotoxicity; is a positive regulation of natural killer cell mediated immunity; is a regulation of natural killer cell mediated cytotoxicity
Regulates: positively regulates natural killer cell mediated cytotoxicity
Child terms with annotated genes: positive regulation of natural killer cell mediated cytotoxicity directed against tumor cell target (6); susceptibility to natural killer cell mediated cytotoxicity (3); positive regulation of natural killer cell degranulation (5)
Aspect: biological process
Evidence codes: IBA biological aspect of ancestor; IDA direct assay; IEA electronic annotation; IMP mutant phenotype; ISS sequence or structural similarity

Genes annotated directly (23):
- AP1G1 (adaptor related protein complex 1 subunit gamma 1): involved in, IMP PMID:23632890
- CADM1 (cell adhesion molecule 1): involved in, IDA PMID:15811952; IEA; ISS PMID:12826663
- CD160 (CD160 molecule): involved in, IDA PMID:12486241; IDA PMID:17307798
- CD226 (CD226 molecule): involved in, IMP PMID:16304049
- CRTAM (cytotoxic and regulatory T cell molecule): involved in, IDA PMID:15811952; IEA
- HLA-C (major histocompatibility complex, class I, C): involved in, IDA PMID:12486241
- HLA-E (major histocompatibility complex, class I, E): involved in, IDA PMID:23335510
- IL12A (interleukin 12A): involved in, IDA PMID:2204066
- IL21 (interleukin 21): involved in, IDA PMID:18005035; IBA; IEA
- KLRC1 (killer cell lectin like receptor C1): involved in, IBA
- KLRC2 (killer cell lectin like receptor C2): involved in, IDA PMID:9754572; IBA
- KLRC3 (killer cell lectin like receptor C3): involved in, IBA
- KLRC4 (killer cell lectin like receptor C4): involved in, IBA
- KLRD1 (killer cell lectin like receptor D1): involved in, IDA PMID:9754572; IBA
- KLRK1 (killer cell lectin like receptor K1): involved in, IDA PMID:15294961; IEA; IBA
- LAMP1 (lysosome associated membrane protein 1): involved in, IMP PMID:23632890
- NCR3 (natural cytotoxicity triggering receptor 3): involved in, IMP PMID:16304049; IEA; IBA
- NECTIN2 (nectin cell adhesion molecule 2): involved in, IMP PMID:16304049
- PIK3C3 (phosphatidylinositol 3-kinase catalytic subunit type 3): involved in, IMP PMID:17307798
- PVR (PVR cell adhesion molecule): involved in, IMP PMID:16304049
- RAET1E (retinoic acid early transcript 1E): involved in, IDA PMID:18544572
- RASGRP1 (RAS guanyl releasing protein 1): involved in, IMP PMID:19933860; IBA
- SLAMF6 (SLAM family member 6): involved in, IDA PMID:16920955

Further genes annotated to more specific terms (2):
IL12B, HLA-F
